# Gilbert syndrome

Organism: Danio rerio
Source: Alliance of Genome Resources disease annotations
Evidence codes: IEA electronic annotation

A bilirubin metabolic disorder that involves elevated levels of unconjugated bilirubin as bilirubin is not being conjugated as a result of reduced glucuronyltransferase activity.

Associated genes (9):
- ugt1b2 (UDP glucuronosyltransferase 1 family, polypeptide B2): implicated via orthology, IEA based on UGT1A1 (Hsa)
- ugt1b3 (UDP glucuronosyltransferase 1 family, polypeptide B3): implicated via orthology, IEA based on UGT1A1 (Hsa)
- ugt1a5 (UDP glucuronosyltransferase 1 family, polypeptide A5): implicated via orthology, IEA based on UGT1A1 (Hsa)
- ugt1b7 (UDP glucuronosyltransferase 1 family, polypeptide B7): implicated via orthology, IEA based on UGT1A1 (Hsa)
- ugt1a4 (UDP glucuronosyltransferase 1 family, polypeptide A4): implicated via orthology, IEA based on UGT1A1 (Hsa)
- ugt1b5 (UDP glucuronosyltransferase 1 family, polypeptide B5): implicated via orthology, IEA based on UGT1A1 (Hsa)
- ugt1b1 (UDP glucuronosyltransferase 1 family, polypeptide B1): implicated via orthology, IEA based on UGT1A1 (Hsa)
- ugt1b4 (UDP glucuronosyltransferase 1 family, polypeptide B4): implicated via orthology, IEA based on UGT1A1 (Hsa)
- ugt1a7 (UDP glucuronosyltransferase 1 family, polypeptide A7): implicated via orthology, IEA based on UGT1A1 (Hsa)

Identifier: DOID:2739
Synonyms: Arias type hyperbilirubinemia; constitutional hyperbilirubinemia; constitutional liver dysfunction; Familial Nonhemolytic Jaundice; Gilbert's Disease; Gilbert's Syndrome
Parent terms: is a bilirubin metabolic disorder; is a Hereditary Hyperbilirubinemia
